infection-induced acute-onset axonal neuropathy
Xenopus tropicalis, Alliance of Genome Resources disease annotations

A motor neuron disease characterized by acute onset of progressive muscle weakness and axonal sensorimotor neuropathy following an infection or febrile episode in infancy or early childhood that has material basis in homozygous or compound heterozygous mutation in the RCC1 gene on chromosome 1p35. Affected individuals may have progressive cerebral and cerebellar atrophy and may have recurrent episodes resulting in loss of ambulation, long-term ventilatory support, or early death.

Identifier: DOID:0070798
Synonyms: IIAAN
Parent terms: is a autosomal recessive disease; is a motor neuron disease; is a axonal neuropathy
Evidence codes: IEA electronic annotation

Associated genes (1):
- rcc1 (regulator of chromosome condensation 1): implicated via orthology, IEA based on RCC1 (Hsa)
